Tilmicosin
Homo sapiens, DSigDB

Evidence: text mining of abstracts

Genes named with it (1):
- KSR1 (kinase suppressor of ras 1): PMID 21316872, 24396179, 24130555, 24984947, 24693659, 21402424
